# RARA (retinoic acid receptor alpha)

Organism: Homo sapiens
Source: RegNetwork

Targets (162):
ABCB1, ABCC3, AKR1B1, ALB, ALPP, AMH, ANGPTL4, ANXA8, AR, AREG, ASB2, BAG1, BCL2, BTG1, CCNA1, CCND3, CD38, CDH13, CDK7, CDKN1A, CETP, CNOT1, COPS2, CRABP1, CRABP2,
CRH, CXCL8, CXCR5, CYP19A1, CYP1A1, CYP26A1, ELF4, ESR1, ETS1, FBP2, FGFBP1, FGFR1, FOXO1, GADD45A, GADD45B, GADD45G, GATA2, GATD3, GNRH2, GSTP1, HCK, HES1, HNF1A, HNF1B, HNF4A,
HOXA1, HOXA4, HOXA7, HOXB4, HOXD4, HSD17B1, HSD17B2, IBSP, ICAM1, IL2, IL6, INS, IRX4, ITGB1BP2, JUN, JUP, KAT2B, KDM5A, KHSRP, KLF5, KRT19, MACROD1, MAOB, MECR, MED1,
MED25, MED6, MIF, MUC1, MUC4, MUC5AC, MYCN, MYH6, NCOA1, NCOA2, NCOA3, NCOA6, NCOR1, NCOR2, NEDD9, NKX2-1, NPAS2, NR0B2, NR1H2, NR1H3, NR1I3, NR2E3, NR3C1, NRBF2, NRIP1,
NRIP2, NSD1, PARP1, PCK1, PLAAT4, PLAT, PLAU, PML, PNRC1, PNRC2, POU1F1, POU2F1, POU5F1, PPARG, PRDX6, PRKCA, PTHLH, RARA, RARB, RARG, RPE65, RPTOR, RXRA, RXRB, RXRG,
S100A8, S100A9, SCD, SERPINF1, SFTPB, SLC10A2, SLC5A5, SMARCA1, SMARCA2, SMPD1, SNW1, SOS1, SP1, SPEN, SPI1, STAT3, STAT5B, STRA6, TADA3, TCF7, TG, TGFB1, TGFB2, TGM1, THBD,
THPO, THRB, TMSB10, TNFAIP2, TNFRSF1B, TPO, TRIM24, TRIP4, UBE3A, UGT1A10, VEGFA, ZBTB16
